Gene list: GOBP_POTASSIUM_ION_IMPORT_ACROSS_PLASMA_MEMBRANE
Species: Homo sapiens
Database: MSigDB 2026.2.Hs, GO biological process
Description: potassium ion import across plasma membrane
Exact source: GO:1990573

Members (53):
ABCC8, ABCC9, ANK2, ATP12A, ATP1A1, ATP1A2, ATP1A3, ATP1A4, ATP1B1, ATP1B2, ATP1B3, ATP4A, ATP4B, DLG1, FXYD1, FXYD2, FXYD3, FXYD4, FXYD5, FXYD6, FXYD7, HCN1, HCN2, HCN3, HCN4,
KCNE2, KCNH2, KCNJ1, KCNJ10, KCNJ11, KCNJ12, KCNJ13, KCNJ14, KCNJ15, KCNJ16, KCNJ18, KCNJ2, KCNJ3, KCNJ4, KCNJ5, KCNJ6, KCNJ8, KCNJ9, KCNK9, KCNQ1, MIR103A1, MIR26A1, MIR30D, SLC12A2, SLC12A4,
SLC12A6, SLC12A7, STK39
